Gene list: Hypersensitivity vasculitis
Species: Homo sapiens
Database: Enrichr library Rare Diseases GeneRIF Gene Lists
Set type: genes associated with a disease
Resource: https://www.ncbi.nlm.nih.gov/gene/about-generif

Genes (21):
ACE, AGT, C3, CCL2, CD46, CX3CL1, CX3CR1, CYSLTR2, GAS6, HLA-B, HLA-DRB1, HMGB1, ICAM1, IL1R1, IL1RN, MIF, SELE, SERPING1, TNFRSF12A, TNFSF12, VWF
